# ACUGAGA

Organism: Mus musculus
Source: miEAA, miRBase Seed family mature

microRNAs (1):
mmu-miR-883b-5p
